Organism: Mus musculus
Source: DoRothEA, low-confidence levels D and E
Confidence scale: A (highest, curated) to E (lowest, predicted from motifs or co-expression)

Confidence E, positive mode of regulation (427):
Exoc4 Ip6k1 Nfatc3 Spg11 Scfd2 2700049A03Rik Baz1b Pik3c3 Mga Maml1 Tcf20 Cdc5l Mcm3ap Atxn1l Tln1 Larp7 Dyrk1a Kidins220 Klhl12 Itfg1 Pdcl3 Ncoa6 Brf2 Fat1 Brd3
Rnf26 Mbd5 Vwa8 Ankfy1 Cdyl Khdrbs1 Sf3a1 Clasp1 Pik3r4 Cnot1 Rhbdd1 Phax Erlin2 Tti2 Rtl6 Mtor Rad50 Ptpn11 Hnrnpa0 Zmynd11 Nop9 Camsap1 Btd Trim44 Chmp3
Lsm14a Tbc1d14 Bcl9 Nacc2 Polr2b Armh3 Dip2c Asxl2 Rngtt Trappc10 Kat5 Glyr1 Bltp3a Nup37 Tpr Cdc42bpb Man1a2 Fam98b Ogdh Ice1 Add1 Nudcd3 Ints2 Zfand3 Dstyk
Bod1l Zfyve9 Ttf1 Sp2 Prpf8 Stag1 Mcm3 Fubp3 Larp1 Chd8 Kdm3b Med1 Rprd2 Pofut1 Dync1i2 Kat6b Wwp2 Mettl8 Myo9a Top2b Dcp1a Usp5 Ylpm1 Tecpr2 Setx
Dag1 Zfyve26 Rabl3 Sart3 Ankrd17 Ankrd27 Taf3 Atrn Nup205 Ash1l Pbrm1 Pcnt Birc6 Csnk1a1 Smg6 Tnrc18 Vezf1 Chm Ankrd40 Vps52 Kbtbd4 Atp6v1h Rab5b Rnf38 Kansl1
Enox2 Srbd1 Vrk1 Qng1 Lrba Aar2 Bicral Elp3 Ncstn Lancl1 Mr1 Atl1 Tnks Vps50 Tubgcp5 Ubqln2 Utp20 Eif4g3 Rps6kc1 Fars2 Smarca5 Dnajc13 Ep300 Xrcc5 Pcdhga9
Vps35l Ipo11 Nup133 Det1 Fam20b Fan1 Ipo9 Smcr8 Msh3 Tirap Cfap97 Dpf2 Zfat Notch2 Cc2d2a Dnajc11 Hnrnpu Dennd1a Coq7 Rnf40 Bptf Fam168b Drosha Smarca2 Nfkb1
Lonp2 Shprh Atxn10 Vcl Rnf20 Dhx8 Pcdhga4 Psmd1 Son Parva Prrc2b Zcchc4 Lin52 Rnf123 Dnaaf5 Kat7 Dock7 Btbd9 Senp1 Tfdp2 Tstd2 Smarce1 Sin3a Wnk1 Rnf214
Epc2 Ipp Kpna6 Lyrm2 Gnl3l Thada Gpkow Cox20 Eif2ak2 Dclre1b Utp14a Ubr3 Sf3b3 Ddb1 Fto Adar Kdm5a Slain2 Dis3l2 Parp1 Pum1 Dhx35 Virma Exoc2 Taf6
Lrpprc Gpatch8 Pias1 Gemin5 Tango6 Ncoa2 BC004004 Med29 Cops7a Alkbh8 Rprd1b Chd4 Sec24c Rfc1 Zranb3 Rock1 Phf20 Ash2l Kank2 Crebbp Tshz1 Wdr35 Cdk12 Vps13b Ddx6
Hspa4 Mtrex Psmc1 Marf1 Raver1 Ap3b1 Arfgef2 Smad1 Aco2 Slc4a1ap Dhx57 Usp19 Ino80 Dcaf1 Gle1 Zyg11b Mettl16 Heatr6 Ube3c Cct7 Smu1 Trappc8 Lzic Pcnx1 Parn
AW549877 Megf8 Erc1 Wbp4 Igsf9b Exoc6 Pola1 Ubr1 Supt16 Pdcl Hcfc1 Herc2 Faf1 Usp34 Mycbp2 Tnpo1 Ralgapb Srrd Nbn Ipo8 Trappc11 Vps11 Arid1b Tgoln1 Snx29
Hif1an Gbf1 Gon4l Asb8 Wdr3 Aqr Lancl2 Mcm2 Mbtps2 Huwe1 Pja2 Pcdhgb5 Ap2b1 Fbxw11 Hmg20a Cbx5 Impact Lars2 Nipbl Kdm4a Recql Rptor Ncapd2 Dync1h1 Setd2
Ppp1r8 Hectd1 Herc1 Slc25a12 Zdhhc4 Ap1m1 Ptpn14 Pi4ka Dctn1 Parg Rpa1 Rabgap1 Xpc Wars2 Upf2 Msn Ddx50 Zswim5 Nup155 Wdr7 Lats1 Xxylt1 Nf1 Phactr4 Rtf2
Itfg2 Ambra1 Zc3h13 Tmem131 Cdkal1 Rraga R3hcc1l Tnpo3 Kpna3 Apc Hlcs Dhx9 Nubp1 Kmt2c Ccnb3 Nek1 Copg2 Nsd1 Zfp64 Fat4 Rab3gap1 B9d1 Rtf1 Tmcc1 Zkscan2
Arhgap35 Tgfbrap1 Zmiz1 Snrnp200 Nup214 Nucks1 Tlk2 Tfcp2 Smc1a Tor1aip1 Gigyf2 Alms1 Nup153 Prkdc Tmem248 Dock1 Dcp1b Ddx1 Rab7 Pspc1 Washc5 Osbpl11 Scaf8 Pbx1 Zfp957
2210016L21Rik Wdr82 Nubpl Dis3l Cdk5rap2 Igf2r Arid1a Nrde2 Lamp1 Zfp142 Paxip1 Tmem185b Ctcf Fyco1 Thrap3 Fbxo38 Pdhb Csde1 Nbas Tbc1d5 Rab3gap2 Rnf169 Ckap5 Polr3b Magee1
Trrap Utp14b

Transcription factor: Zfp407 (zinc finger protein 407)
